GO term: anaphase-promoting complex binding
Species: Rattus norvegicus
Database: Gene Ontology annotations
Description: Binding to an anaphase-promoting complex. A ubiquitin ligase complex that degrades mitotic cyclins and anaphase inhibitory protein, thereby triggering sister chromatid separation and exit from mitosis.
Identifier: GO:0010997
Synonyms: APC binding
Parent terms: is a protein-containing complex binding
Aspect: molecular function
Evidence codes: IBA biological aspect of ancestor; IEA electronic annotation; ISO sequence orthology

Genes annotated directly (4):
- Clspn (claspin): enables, IBA; IEA; ISO
- Ube2s (ubiquitin-conjugating enzyme E2S): enables, IEA; ISO
- Fzr1 (fizzy and cell division cycle 20 related 1): enables, IEA; IBA
- Cdc20 (cell division cycle 20): enables, IEA; IBA; ISO

Genes annotated directly: enables, ISO (4):
Pten Plk1 Fbxo5 Ccnf
